# glycine:proton antiporter activity (GO:0140799)

Organism: Homo sapiens
Source: miEAA, GO Annotations indirect mature

microRNAs (1):
hsa-miR-148b-3p
